Organism: Homo sapiens
Source: miEAA, NPInter mature

microRNAs (4):
- hsa-miR-3167
- hsa-miR-375-3p
- hsa-miR-493-5p
- hsa-miR-876-5p

microRNA set: NONHSAG023247
